negative regulation of termination of DNA-templated transcription
Rattus norvegicus, Gene Ontology annotations

Any process that decreases the rate, frequency or extent of DNA-dependent transcription termination, the process in which transcription is completed; the formation of phosphodiester bonds ceases, the RNA-DNA hybrid dissociates, and RNA polymerase releases the DNA.

Identifier: GO:0060567
Synonyms: negative regulation of DNA-dependent transcription, termination; negative regulation of DNA-templated transcription, termination; negative regulation of termination of DNA-dependent transcription; negative regulation of transcription termination, DNA-dependent
Parent terms: is a regulation of termination of DNA-templated transcription; is a negative regulation of protein-containing complex disassembly; is a negative regulation of DNA-templated transcription
Regulates: negatively regulates DNA-templated transcription termination
Child terms with annotated genes: negative regulation of termination of RNA polymerase II transcription (2)
Aspect: biological process
Evidence codes: ISO sequence orthology

Genes annotated directly (1):
- Per2 (period circadian regulator 2): involved in, ISO

Further genes annotated to more specific terms (2):
Scaf8 Scaf4
